microRNA set: mast cell chemotaxis
Species: Homo sapiens
Database: miEAA, miRPathDB GO Biological process mature

microRNAs (2):
- hsa-miR-101-3p
- hsa-miR-582-5p
